Organism: Gallus gallus
Source: Gene Ontology annotations
Aspect: biological process
Evidence codes: IEA electronic annotation

Genes annotated directly (1):
- CENPE (centromere protein E): involved in, IEA

GO term: microtubule plus-end directed mitotic chromosome migration
The cell cycle process in which chromosomes that are laterally attached to one or more mitotic spindle microtubules migrate towards the spindle equator via plus-end-directed movement along the microtubules. This process is part of mitotic metaphase plate congression.
Identifier: GO:0099606
Synonyms: plus-end directed chromosome gliding
Parent terms: is a microtubule-based movement; is a chromosome localization; is a establishment of localization in cell; is a establishment of organelle localization; is a mitotic cell cycle process; part of mitotic metaphase chromosome alignment
